TOPORS (TOP1 binding arginine/serine rich protein, E3 ubiquitin ligase)
Homo sapiens, ChEA3 tissue library, circulatory

Content: genes co-expressed with the factor in samples of this tissue

Co-expressed genes (300):
PPIL4, CEBPZ, PRMT9, ARID4B, WAPL, THOC2, TLE4, SHOC2, CRNKL1, CDC40, TMF1, BAZ1A, ESF1, RP4-777O23.3, DDX18, TRMT5, CCDC59, NBN, ARL13B, SNIP1, CYLC2, HS3ST2, ZNF277, CWF19L2, SLU7,
MAPK6, SRFBP1, SYF2, CYP20A1, MIER3, NCK1, CDC42SE2, NAMPTP1, KLHL2, CASP1, OFD1, ZNF724, CLINT1, TANK, EID3, VTI1A, NFKB1, ZNF644, ZCCHC10, TGS1, ZNF567, RBM48, G0S2, FAM204A, SYAP1,
VPS4B, SPTY2D1, STXBP3, APOC1P1, ZNF143, KIAA1586, SIRT1, RP11-449H3.3, EOMES, USP16, GPBP1, THAP2, CDH18, ATP2B1, NBPF20, BNIP2, LY96, AASDHPPT, MIER1, TNFAIP6, CEP164P1, DBR1, ACBD5, RSBN1L, HLA-DRB5,
PDCD10, TIFA, FTLP15, DUSP2, ANKRD49, FBXO33, USP47, ZC3H15, ALOX5AP, TIGIT, MRNIP, ZNF394, CHUK, SEC62, COMMD2, PLEK, RP11-566K19.12, CCDC174, LZIC, WTAP, CXCL8, APOBEC3H, ZNF221, DHRS7, GPR84,
PRF1, CCL20, POLR1F, RP11-34P1.2, HLA-DRB3, GTF2IRD1P1, TAX1BP1, PRPF40A, BEND2, TBX21, TRGC2, TRBC1, NSUN3, GMPSP1, CHMP1B, AK6, TRGC1, ZNF350, FAM133B, CYLD, APOC2, LPAL2, CHURC1-FNTB, MATK, TREM2,
CXCL3, LGALS2, RIOK1, RPL36AL, RPL35P3, ZNF281, CSNK1G3, RPS23P8, ZNG1B, DDX10P1, ZBTB1, TDP2, LEKR1, CFHR1, CXCR3, IGHVII-30-43, AP000687.1, CWC22, IL2RB, RPS27P27, FGR, TXLNG, ZBTB11, PRPF39, RSRC2,
CD52, REST, RGS17P1, RPL29P25, CEP19, RB1CC1, MYNN, UBE2D1, GZMH, CXCL2, CCL4, MTCO1P40, PCF11, GNG5P3, RP11-631M6.2, RP11-466F5.3, RP11-231P20.6, MED15P9, RP2, GPR171, MISFA, NAP1L4P1, H3-3B, IL1RN, AL691477.1,
AC074019.2, ZNF14, TMEM52B, PRELID3B, PNPLA8, NBPF19, SH2D1A, DNAAF2, RP11-295P9.2, HCST, TRIM60, CTB-63M22.1, TXNP6, ZNF267, USP12, AK7, SGPP2, HLA-DRB1, GTF2B, FBXO34, ATP11C, BCAS2, CCDC112, PEX13, AASDH,
PCDHGA10, ZBTB24, FRG1KP, CEP76, RPS14P8, SELENOK, PHAX, CH17-472G23.2, ATL2, YPEL5, FTH1P10, HCAR2, FIP1L1, RP11-331G2.6, AC009302.2, TAGAP, CTD-2027G2.1, ZZZ3, MPHOSPH10, RP3-399J4.2, RP11-266L9.1, KBTBD8, MORC3, ARHGAP12, RP11-583F2.1,
HLA-DRA, BCL2A1, RP11-546B8.3, HMGB1P3, HSPE1P7, AC092933.4, ELF1, FTLP8, GADD45G, CST7, RP11-23J18.1, CHIC2, ERICH1, CD8A, AP1AR, CCR7, CCL3, FAM133DP, ITGB7, ZBTB33, RP11-183C12.1, HNRNPA1P40, FBXO8, ASTE1, CWC25,
TIMM8BP2, NR4A2, RP13-228J13.6, NOP58, FAM204BP, CCL3L3, CH17-8C20.5, KRIT1, JARID2, TYW3, EAF1, BIRC3, LSM3P3, FAM76B, LIG4, RPL3P4, USP38, MGC2752, OR10V3P, FTLP5, RPL21P109, CCR5, ZNF8-ERVK3-1, RNMT, TUBB3P1,
AFTPH, RP11-275I14.2, TMEM176B, AC007881.4, SNX4, SLTM, RP13-580B18.1, AC006077.4, PPFIA1, NIFKP8, SLF1, ID2, CCRL2, H4C3, RP11-347J14.4, LAMTOR3, HLA-DRB2, ABI1, FOSB, TNFSF8, SRGN, AQP9, PIK3R5, DDX50, MCMDC2
